symbiont entry into host cell
Rattus norvegicus, Gene Ontology annotations

The process by which a symbiont breaches the plasma membrane or cell envelope and enters the host cell. The process ends when the symbiont or its genome is released into the host cell.

Identifier: GO:0046718
Parent terms: is a symbiont entry into host; part of viral life cycle
Child terms with annotated genes: receptor-mediated endocytosis of virus by host cell (9); endocytosis involved in viral entry into host cell (11)
Aspect: biological process
Evidence codes: IDA direct assay; IEA electronic annotation; IMP mutant phenotype; ISO sequence orthology; ISS sequence or structural similarity

Genes annotated directly (4):
- Gas6 (growth arrest specific 6): involved in, ISS; IEA; ISO
- Hyal2 (hyaluronidase 2): involved in, IDA PMID:12584308
- Nectin1 (nectin cell adhesion molecule 1): involved in, IMP PMID:12584355; IEA; ISO
- Zfp639 (zinc finger protein 639): involved in, ISS; IEA

Genes annotated directly: involved in, IEA; ISO (8):
Ace2, Avp, Cd4, Clec4g, Eps15, Npc1, Phb1, Smpd1

Genes annotated directly: involved in, IEA (31):
- Bsg (basigin)
- Cd300ld (Cd300 molecule-like family member D)
- Cd300lf (Cd300 molecule-like family member F)
- Cd55 (CD55 molecule (Cromer blood group))
- Cd81 (Cd81 molecule)
- Cldn1 (claudin 1)
- Cldn6 (claudin 6)
- Cldn9 (claudin 9)
- Clec5a (C-type lectin domain containing 5A)
- Dag1 (dystroglycan 1)
- Dpp4 (dipeptidylpeptidase 4)
- Havcr1 (hepatitis A virus cellular receptor 1)
- Havcr1l1 (hepatitis A virus cellular receptor 1 like 1)
- Havcr1l2 (hepatitis A virus cellular receptor 1 like 2)
- Ilf3 (interleukin enhancer binding factor 3)
- Itgav (integrin subunit alpha V)
- Itgb3 (integrin subunit beta 3)
- Lrp1 (LDL receptor related protein 1)
- Lrp4 (LDL receptor related protein 4)
- Nectin3 (nectin cell adhesion molecule 3)
- Nectin4 (nectin cell adhesion molecule 4)
- Plscr1 (phospholipid scramblase 1)
- Pvr (PVR cell adhesion molecule)
- Siva1 (SIVA1, apoptosis-inducing factor)
- Slamf1 (signaling lymphocytic activation molecule family member 1)
- Slc20a2 (solute carrier family 20 member 2)
- Slc7a1 (solute carrier family 7 member 1)
- Timd2 (T-cell immunoglobulin and mucin domain containing 2)
- Tyro3 (TYRO3 protein tyrosine kinase)
- Vldlr (very low density lipoprotein receptor)
- Xpr1 (xenotropic and polytropic retrovirus receptor 1)

Genes annotated directly: involved in, ISO (13):
Gpr15 Cr2 Grk2 Clec4m Cd209d Insr Myh9 Axl Myh10 Slc3a2 Siglec1 Ctsl Ctsb

Genes annotated directly: acts upstream of or within, ISO (4):
Uvrag, Vamp8, Vps16, Vps18

Further genes annotated to more specific terms (8):
Tpcn1, Jpt2, Kiaa0319l, Bacc1, Rnasek, Tpcn2, Cav1, Cav2
